Phenotype: protein/peptide accumulation: decreased (bisphenol A)
Species: Saccharomyces cerevisiae S288C
Database: Saccharomyces Genome Database phenotype annotations
Parent terms: is a protein/peptide accumulation: decreased

Genes whose perturbation gives this phenotype (1):
- PDR5 (ATP-binding cassette multidrug transporter PDR5): null, classical genetics, decreased abundance of Pdr12p in the null mutant relative to wt PMID:39858881; null, classical genetics, decreased abundance of mitochondrial proteins such as Tim9p, Tim10p Mia40p and Cox23p in the null mu PMID:39858881
